# methylselenol reductase activity

Organism: Bos taurus
Source: Gene Ontology annotations
Aspect: molecular function
Evidence codes: IEA electronic annotation

Catalysis of the reaction: NADPH + H+ + CH3SeOH = NADP+ + CH3SeH + H2O.

Genes annotated directly (1):
- TXNRD1 (thioredoxin reductase 1): enables, IEA

Identifier: GO:0098625
Parent terms: is a oxidoreductase activity, acting on NAD(P)H
